Organism: Bos taurus
Source: Gene Ontology annotations
Aspect: cellular component
Evidence codes: IEA electronic annotation; ISS sequence or structural similarity

Genes annotated directly (3):
- DHX9 (DExH-box helicase 9): located in, IEA; ISS
- SYMPK (symplekin scaffold protein): located in, IEA
- TIA1 (TIA1 cytotoxic granule associated RNA binding protein): located in, IEA

Genes annotated directly: located in, ISS (4):
EIF4A1, HSF1, PKP1, SUMO1

GO term: nuclear stress granule
A dense aggregation in the nucleus composed of proteins and RNAs that appear when the cell is under stress.
Identifier: GO:0097165
Parent terms: is a nuclear ribonucleoprotein granule
